Organism: Homo sapiens
Source: MSigDB 2026.2.Hs, GO biological process

Members (11):
BMP1, BPIFA1, LTF, MGP, MPZ, MUC5B, OTOR, SOX5, SOX6, SOX9, WNT7A

Gene list: GOBP_CELL_AGGREGATION
cell aggregation
Exact source: GO:0098743
